enlarged prostate gland
Mus musculus, Mouse Genome Informatics, Mammalian Phenotype annotations of single-gene genotypes

increased size of the gland in males that secretes part of the seminiferous fluid

Identifier: MP:0004958
Synonyms: increased prostate gland size
Parent terms: is a abnormal prostate gland size
Child terms with annotated genes: prostate gland hyperplasia (5); increased prostate gland weight (7)

Genes whose perturbation gives this phenotype (10):
- Atl3 (atlastin GTPase 3): Atl3<em1(IMPC)Tcp>/Atl3<em1(IMPC)Tcp>
- Upk1a (uroplakin 1A): Upk1a<em2Mgef>/Upk1a<em2Mgef> PMID:36042152
- Ulk3 (unc-51-like kinase 3): Ulk3<em2(IMPC)Tcp>/Ulk3<em2(IMPC)Tcp>
- Pgbd1 (piggyBac transposable element derived 1): Pgbd1<em1(IMPC)Tcp>/Pgbd1<em1(IMPC)Tcp>
- Usp11 (ubiquitin specific peptidase 11): Usp11<tm1Tac>/Y PMID:30733438
- Thbs2 (thrombospondin 2): Thbs2<em1(IMPC)Mbp>/Thbs2<em1(IMPC)Mbp>
- Cdkn1b (cyclin dependent kinase inhibitor 1B): Cdkn1b<tm1Kin>/Cdkn1b<tm1Kin> PMID:8646779
- Cyp19a1 (cytochrome P450, family 19, subfamily a, polypeptide 1): Cyp19a1<tm1Esi>/Cyp19a1<tm1Esi> PMID:11356695
- Dync1li1 (dynein cytoplasmic 1 light intermediate chain 1): Dync1li1<em1(IMPC)Tcp>/Dync1li1<+>
- Lhcgr (luteinizing hormone/choriogonadotropin receptor): Lhcgr<tm1.1Pnara>/Lhcgr<+> PMID:23861372

Further genes annotated to more specific terms (7):
Akap12, Eaf2, Elac2, Fgfr2, Scrib, Tmprss11a, Wdr77
